GO term: intracellular calcium ion homeostasis
Species: Canis lupus familiaris
Database: Gene Ontology annotations
Description: A homeostatic process involved in the maintenance of a steady state level of calcium ions within a cell.
Identifier: GO:0006874
Synonyms: cellular calcium ion homeostasis
Parent terms: is a intracellular monoatomic cation homeostasis; is a calcium ion homeostasis
Child terms with annotated genes: Golgi calcium ion homeostasis (1); endoplasmic reticulum calcium ion homeostasis (12); regulation of cytosolic calcium ion concentration (43); mitochondrial calcium ion homeostasis (18)
Aspect: biological process
Evidence codes: IBA biological aspect of ancestor; IEA electronic annotation; ISS sequence or structural similarity

Genes annotated directly (6):
- ATP2A2 (ATPase sarcoplasmic/endoplasmic reticulum Ca2+ transporting 2): involved in, IBA
- CCL3 (chemokine (C-C motif) ligand 3): involved in, ISS
- EDN3 (endothelin 3): involved in, IEA; IBA
- PLN (phospholamban): involved in, ISS; IEA
- PTH (parathyroid hormone): involved in, IEA; IBA
- STIM2 (stromal interaction molecule 2): involved in, IEA; IBA

Genes annotated directly: involved in, IBA; IEA (16):
- ATP13A2 (ATPase cation transporting 13A2)
- ATP13A4 (ATPase 13A4)
- ATP13A5 (ATPase 13A5)
- CHERP (calcium homeostasis endoplasmic reticulum protein)
- DHRS7C (dehydrogenase/reductase 7C)
- EDN1 (endothelin 1)
- EDN2 (endothelin 2)
- PTH1R (parathyroid hormone 1 receptor)
- SLC24A2 (solute carrier family 24 member 2)
- SLC24A3 (solute carrier family 24 member 3)
- SLC24A4 (solute carrier family 24 member 4)
- SLC24A5 (solute carrier family 24 member 5)
- SLC8A3 (solute carrier family 8 member A3)
- STC1 (stanniocalcin 1)
- STC2 (stanniocalcin 2)
- TMEM203 (transmembrane protein 203)

Genes annotated directly: involved in, IEA (39):
CDH5 CASQ2 ATP2B1 SLC30A1 VPS54 DRD4 TRPV4 CD40 SLC24A1 HTR2C RYR2 HTR2B STIM1 TMCO1 TPCN2 DRD3 CALB2 SLC8B1 TRPA1 EDNRA ATP2B2 CCR1 SPPL2C RYR1 ATP1B1
ATP13A3 GCM2 CASR RYR3 RMDN3 STOML2 ATP2B4 PKHD1 ATP2C1 CCL8 ATP2B3 VAPB ATP13A1 NPPC

Further genes annotated to more specific terms (65):
- TRPC3 (transient receptor potential cation channel subfamily C member 3)
- KCNH1 (potassium voltage-gated channel subfamily H member 1)
- SYNPO (synaptopodin)
- MICU3 (mitochondrial calcium uptake family member 3)
- PACS2 (phosphofurin acidic cluster sorting protein 2)
- HCRTR1 (hypocretin receptor 1)
- C19orf12
- TSPOAP1 (TSPO associated protein 1)
- SV2B (synaptic vesicle glycoprotein 2B)
- CRSP-4 (calcitonin receptor-stimulating peptide 4)
- SLC8A1 (solute carrier family 8 member A1)
- TRPC6 (transient receptor potential cation channel subfamily C member 6)
- SLC35G1 (solute carrier family 35 member G1)
- MAIP1 (matrix AAA peptidase interacting protein 1)
- SCGN (secretagogin, EF-hand calcium binding protein)
- SMDT1 (single-pass membrane protein with aspartate rich tail 1)
- THADA (THADA armadillo repeat containing)
- CRSP-3 (calcitonin receptor-stimulating peptide 3)
- CACNA1A (calcium voltage-gated channel subunit alpha1 A)
- MCUR1 (mitochondrial calcium uniporter regulator 1)
- CAV2 (caveolin 2)
- HCRTR2 (hypocretin receptor 2)
- CDH23 (cadherin related 23)
- DMTN (dematin actin binding protein)
- KCTD17 (potassium channel tetramerization domain containing 17)
- TRPC2 (transient receptor potential cation channel subfamily C member 2)
- MCU (mitochondrial calcium uniporter)
- CAV1 (caveolin 1)
- KCNK16 (potassium two pore domain channel subfamily K member 16)
- F2 (coagulation factor II, thrombin)
- CALCA (calcitonin related polypeptide alpha)
- PDZD8 (PDZ domain containing 8)
- TMEM178A (transmembrane protein 178A)
- MCUB (mitochondrial calcium uniporter dominant negative subunit beta)
- SELENOK (selenoprotein K)
- SLC25A23 (solute carrier family 25 member 23)
- CALCB (calcitonin-related polypeptide beta)
- TUNAR
- MICU1 (mitochondrial calcium uptake 1)
- ANXA6 (annexin A6)
- FATE1 (fetal and adult testis expressed 1)
- PSEN1 (presenilin 1)
- HRC (histidine rich calcium binding protein)
- BAK1 (BCL2 antagonist/killer 1)
- TMEM165 (transmembrane protein 165)
- CALB1 (calbindin 1)
- HERPUD1 (homocysteine inducible ER protein with ubiquitin like domain 1)
- CRSP-2 (calcitonin receptor-stimulating peptide-2)
- TGM2 (transglutaminase 2)
- LETM1 (leucine zipper and EF-hand containing transmembrane protein 1)
- WNT5A (Wnt family member 5A)
- TRPC1 (transient receptor potential cation channel subfamily C member 1)
- AFG3L2 (AFG3 like matrix AAA peptidase subunit 2)
- MICU2 (mitochondrial calcium uptake 2)
- TMEM64 (transmembrane protein 64)
- A0A8I3MUS1
- CACNA1D (calcium voltage-gated channel subunit alpha1 D)
- CCDC47 (coiled-coil domain containing 47)
- TRPC7 (transient receptor potential cation channel subfamily C member 7)
- TRPC4 (transient receptor potential cation channel subfamily C member 4)
- CACNB2 (calcium voltage-gated channel auxiliary subunit beta 2)
- GRID2IP (Grid2 interacting protein)
- CAV3 (caveolin 3)
- ASPH (aspartate beta-hydroxylase)
- TRPC5 (transient receptor potential cation channel subfamily C member 5)
